GO term: detection of chemical stimulus involved in sensory perception of sweet taste
Species: Mus musculus
Database: Gene Ontology annotations
Description: The series of events required for a sweet taste stimulus to be received and converted to a molecular signal.
Identifier: GO:0001582
Synonyms: perception of sweet taste, detection of chemical stimulus; perception of sweet taste, sensory transduction of chemical stimulus; sensory detection of chemical stimulus during perception of sweet taste; sensory detection of sweet taste; sensory transduction of chemical stimulus during perception of sweet taste; sensory transduction of sweet taste
Parent terms: is a detection of chemical stimulus involved in sensory perception of taste; part of sensory perception of sweet taste
Aspect: biological process
Evidence codes: IEA electronic annotation; ISO sequence orthology

Genes annotated directly (2):
- Tas1r2 (taste receptor, type 1, member 2): involved in, IEA; ISO
- Tas1r3 (taste receptor, type 1, member 3): involved in, IEA; ISO
